Organism: Caenorhabditis elegans
Source: WormEnrichr library GO Molecular Function 2018
Set type: genes annotated to a Gene Ontology molecular function

Genes (11):
- ZK1290.5 (putative oxidoreductase ZK1290.5)
- K07C5.2 (NADP-dependent oxidoreductase domain-containing protein)
- C01G5.5 (NADP-dependent oxidoreductase domain-containing protein)
- C07D8.6 (NADP-dependent oxidoreductase domain-containing protein)
- C56G3.2 (NADP-dependent oxidoreductase domain-containing protein)
- Y39G8B.1 (NADP-dependent oxidoreductase domain-containing protein)
- Y39G8B.2 (NADP-dependent oxidoreductase domain-containing protein)
- F53F1.3 (NADP-dependent oxidoreductase domain-containing protein)
- exc-15 (NADP-dependent oxidoreductase domain-containing protein)
- F53F1.2 (NADP-dependent oxidoreductase domain-containing protein)
- ZC443.1 (NADP-dependent oxidoreductase domain-containing protein)

Gene set: aldo-keto reductase (NADP) activity (GO:0004033)
